# testosterone dehydrogenase (NAD+) activity

Organism: Homo sapiens
Source: Gene Ontology annotations
Aspect: molecular function
Evidence codes: EXP inferred from experiment; IBA biological aspect of ancestor; IDA direct assay; IEA electronic annotation; ISS sequence or structural similarity

Catalysis of the reaction: testosterone + NAD+ = androst-4-ene-3,17-dione + NADH.

Genes annotated directly (8):
- AKR1C3 (aldo-keto reductase family 1 member C3): enables, EXP PMID:10998348; EXP PMID:11165022; EXP PMID:9415401; EXP PMID:9927279; 1 more
- AKR1C4 (aldo-keto reductase family 1 member C4): enables, EXP PMID:10998348; IEA
- DHRS9 (dehydrogenase/reductase 9): enables, IDA PMID:11294878; IBA
- HSD17B1 (hydroxysteroid 17-beta dehydrogenase 1): enables, IEA
- HSD17B10 (hydroxysteroid 17-beta dehydrogenase 10): enables, IDA PMID:12917011; IDA PMID:28888424; IEA
- HSD17B2 (hydroxysteroid 17-beta dehydrogenase 2): enables, EXP PMID:10385431; EXP PMID:11940569; IDA PMID:8099587; IEA; 1 more
- HSD17B6 (hydroxysteroid 17-beta dehydrogenase 6): enables, IEA; ISS
- HSD17B8 (hydroxysteroid 17-beta dehydrogenase 8): enables, IEA

Identifier: GO:0047035
Synonyms: testosterone 17-beta-dehydrogenase (NAD+) activity; testosterone 17b-dehydrogenase activity
Parent terms: is a 17-beta-hydroxysteroid dehydrogenase (NAD+) activity
